Organism: Homo sapiens
Source: DrugCentral

Targets (5):
- CYP3A4 (cytochrome P450 family 3 subfamily A member 4): pIC50 6.25; enzyme
- CYP3A5 (cytochrome P450 family 3 subfamily A member 5): pIC50 4.72; enzyme
- HTR2A (5-hydroxytryptamine receptor 2A): pIC50 5.48; gpcr
- HTR2B (5-hydroxytryptamine receptor 2B): pIC50 5.15; gpcr
- HTR2C (5-hydroxytryptamine receptor 2C): pIC50 5.16; gpcr

Compound: ethambutol
